# spectrosome organization

Organism: Drosophila melanogaster
Source: Gene Ontology annotations
Aspect: biological process
Evidence codes: IMP mutant phenotype

A process that is carried out at the cellular level which results in the assembly, arrangement of constituent parts, or disassembly of the spectrosome, a germline specific spherical organelle that is the precursor to the fusome.

Genes annotated directly (3):
- dpp (decapentaplegic): involved in, IMP PMID:24551179
- lwr (lesswright): involved in, IMP PMID:24551179
- tkv (thickveins): involved in, IMP PMID:24551179

Identifier: GO:0030721
Synonyms: spectrosome organisation
Parent terms: is a organelle organization
